SP140 (SP140 nuclear body protein)
Homo sapiens, ChEA3 tissue library, pancreas

Content: genes co-expressed with the factor in samples of this tissue

Co-expressed genes (300):
WAS ARHGAP25 RCSD1 GVINP1 TAGAP DOCK2 SLA SASH3 JAML NCF1B APBB1IP TRAF3IP3 DOCK8 CTB-133G6.1 CD2 IL16 IKZF1 EVI2B LCP2 CYTIP PTPRCAP ARHGAP9 LY86 SNX20 NCKAP1L
HCLS1 GIMAP7 PTPRC CD48 FGR AC009950.1 STAP1 RASSF2 CD53 TIPE2 PIK3R5 STK17B GIMAP5 MYO1G NCF1 PIK3CG GAPT TASL FAM78A CD52 ARHGEF6 IRAG2 IRF8 FYB1 PLEK
MNDA GIMAP4 LSP1 PSTPIP1 CD37 BCL11B CD3E GIMAP6 TRAC TRBC1 AIF1 FLI1 AKNA GIMAP1 TRGC2 ABI3 RIPOR2 GPSM3 AL078584.1 TYROBP SLAMF6 WDFY4 PYHIN1 TMEM71 NKG7
TBX21 NCF4 BANK1 C19orf38 IRF4 STK10 BTK PRKCB PTPN6 GIMAP2 AC013264.1 PTPN22 MYO1F UBASH3A MEF2C FLACC1 TNFSF8 ARHGAP15 PPP1R16B IKZF3 KLRB1 CALHM6 CX3CR1 ICAM3 BTLA
SLAMF1 LCP1 TFEC ZEB2 C1orf162 TRAT1 GIMAP8 PHOSPHO1 HCK ERG H4C13 CD247 CCL14 ARHGDIB FCGR3A ZNF831 LST1 EPB41 CST7 MOB3A GZMB GMFG MBNL3 GPR174 SKAP1
CASP1 MATK LILRA4 CYRIA GZMH NIN SIGLEC9 FCRL6 BIN2 SH2D3C STK4 MEOX2 GAB3 EVI2A LYL1 ARHGAP30 CD244 GZMA C1orf115 IL2RB NCF2 SPI1 IPCEF1 C11orf21 MEFV
CYBB PIP4K2A HBA2 GNLY GYPA SEPTIN6 CD5L MPEG1 GYPC WIPF1 SH2D1A DTHD1 NHSL2 APOL3 CD79B FNBP1 BCL2 HVCN1 FAM107A FPR1 CLEC10A HLA-DPB1 DOK2 CXCR1 S100A9
DOK3 STX11 LYN P2RY10 PRKCQ LRRK2 INPP5D FGD3 DNASE1L3 RP11-206L10.8 GPR65 ANO2 RP11-75L1.2 TCL1A SCLT1 FGFBP2 CEACAM21 FCGR3B S100A12 THEMIS ZNF366 H3C11 NFATC3 S100A8 FCN1
H2AC8 NFE2 SAMSN1 BCL2A1 ARL11 ADGRE1 GYPB AQP9 CARD8 ZNF75A NCR1 CELF2 PRF1 HBA1 ZCCHC7 LILRA1 TRAK2 RUBCNL TRIM58 NLRC3 CORO1A MSX2P1 MORC3 CD28 BCL2L2-PABPN1
H1-3 PREX2 SMAP2 H2AC16 NFATC2 RASSF3 XXBAC-BCX360G3.2 XXBAC-BPG554J19.2 AC005086.3 P2RY8 TXK L3MBTL3 IFIT1B CXCR2 SPTA1 GIT2 KLF1 CA1 FABP4 GNGT2 SYK CD180 RAB8A LCK FAM30C
SIGLEC17P CR1 CFP CYTH4 CEACAM3 PIK3CD H2BC7 RASGRP4 FASLG RP11-1094M14.8 ZEB1 IGLL5 ATP8B4 PROK2 TAOK3 ZRSR2 TBC1D31 IL18RAP H2BC14 RP11-849F2.7 THEMIS2 RAC2 GBP5 CCDC69 AOAH
ANP32B SPIC NCF1C SSH2 RFTN1 IRF2 H2AC14 PRKCH VPREB3 ARAP2 DEF6 NCR3 CD300A PARVG DISC1 TRGV7 CD1C ALAS2 IRAK3 MARCHF1 FGL2 OR2W3 H4C6 KLF2 KLRC4-KLRK1
